# gga-miR-1575

Organism: Gallus gallus
Source: miRDB v6.0
Method: targets predicted by MirTarget, scored from 50 to 100; a score above 80 is most likely real

Predicted targets, score 80 to 90 (70):
- RRP1B (ribosomal RNA processing 1B)
- CHD7 (chromodomain helicase DNA binding protein 7)
- AGO4 (argonaute 4, RISC catalytic component)
- LANCL2 (LanC like 2)
- RAB10L (Ras-related protein Rab-10-like)
- MTX2 (metaxin 2)
- RNF150 (ring finger protein 150)
- THSD4 (thrombospondin type 1 domain containing 4)
- RAB35 (RAB35, member RAS oncogene family)
- NAT8L (N-acetyltransferase 8 like)
- GPR22 (G protein-coupled receptor 22)
- SRPK1 (SRSF protein kinase 1)
- MECR (mitochondrial trans-2-enoyl-CoA reductase)
- IL31RA (interleukin 31 receptor A)
- ERG (ETS transcription factor ERG)
- JPH1 (junctophilin 1)
- AGO1 (argonaute 1, RISC catalytic component)
- JMJD1C (jumonji domain containing 1C)
- BRF1 (BRF1, RNA polymerase III transcription initiation factor 90 kDa subunit)
- CYP26B1 (cytochrome P450 family 26 subfamily B member 1)
- TRIO (trio Rho guanine nucleotide exchange factor)
- GAS1 (growth arrest specific 1)
- RGS8 (regulator of G-protein signaling 8)
- VCAM1 (vascular cell adhesion molecule 1)
- GABRB3 (gamma-aminobutyric acid type A receptor beta3 subunit)
- P2RX2 (purinergic receptor P2X 2)
- BRCC3 (BRCA1/BRCA2-containing complex subunit 3)
- TP53I11 (tumor protein p53 inducible protein 11)
- PPP4R2 (protein phosphatase 4 regulatory subunit 2)
- INSR (insulin receptor)
- OXSR1 (oxidative stress responsive 1)
- CRLF3 (cytokine receptor like factor 3)
- SEMA5A (semaphorin 5A)
- IFFO2 (intermediate filament family orphan 2)
- BRAT1 (BRCA1 associated ATM activator 1)
- ADORA1 (adenosine A1 receptor)
- BCL2 (BCL2 apoptosis regulator)
- RAB7A (RAB7A, member RAS oncogene family)
- KCNH5 (potassium voltage-gated channel subfamily H member 5)
- RASA3 (RAS p21 protein activator 3)
- ZMYM4 (zinc finger MYM-type containing 4)
- COL7A1 (collagen type VII alpha 1)
- RNF166 (ring finger protein 166)
- URM1 (ubiquitin related modifier 1)
- ONECUT2 (one cut homeobox 2)
- TMEM208 (transmembrane protein 208)
- PPM1L (protein phosphatase, Mg2+/Mn2+ dependent 1L)
- ZNF704 (zinc finger protein 704)
- ATOH1 (atonal homolog 1 (Drosophila))
- OLFM1 (olfactomedin 1)
- SETBP1 (SET binding protein 1)
- FOXP2 (forkhead box P2)
- SPRING1 (SREBF pathway regulator in golgi 1)
- PSMD5 (proteasome 26S subunit, non-ATPase 5)
- HNF1A (HNF1 homeobox A)
- STK38 (serine/threonine kinase 38)
- FAM126B (family with sequence similarity 126 member B)
- NIT2 (nitrilase family member 2)
- DOK7 (docking protein 7)
- TRMT13 (tRNA methyltransferase 13 homolog)
- CDADC1 (cytidine and dCMP deaminase domain containing 1)
- MYRIP (myosin VIIA and Rab interacting protein)
- LOC107049447 (uncharacterized LOC107049447)
- ATL2 (atlastin GTPase 2)
- EIF4G2 (eukaryotic translation initiation factor 4 gamma 2)
- ITM2C (integral membrane protein 2C)
- MELTF (melanotransferrin)
- RNF208 (ring finger protein 208)
- CPEB2 (cytoplasmic polyadenylation element binding protein 2)
- PIK3R3 (phosphoinositide-3-kinase regulatory subunit 3)

Predicted targets, score 90 to 100 (37):
- ABHD10 (abhydrolase domain containing 10)
- ALKAL2 (ALK and LTK ligand 2)
- AMOTL2 (angiomotin like 2)
- ARID4A (AT-rich interaction domain 4A)
- BCL11A (BCL11 transcription factor A)
- BMPR1A (bone morphogenetic protein receptor type 1A)
- CASP2 (caspase 2)
- CDK6 (cyclin dependent kinase 6)
- CELF1 (CUGBP Elav-like family member 1)
- CNIH4 (cornichon family AMPA receptor auxiliary protein 4)
- CRY2 (cryptochrome circadian regulator 2)
- DIXDC1 (DIX domain containing 1)
- EIF3J (eukaryotic translation initiation factor 3 subunit J)
- FAM60A (family with sequence similarity 60 member A)
- GRIN3B (glutamate ionotropic receptor NMDA type subunit 3B)
- GSG1L (GSG1 like)
- HAS2 (hyaluronan synthase 2)
- KDM7A (lysine demethylase 7A)
- KIAA1958 (KIAA1958)
- LRIG3 (leucine rich repeats and immunoglobulin like domains 3)
- LYRM9 (LYR motif containing 9)
- MARCHF3 (membrane associated ring-CH-type finger 3)
- NKX6-3 (NK6 homeobox 3)
- PDLIM1 (PDZ and LIM domain 1)
- PLCB4 (phospholipase C beta 4)
- PNRC2 (proline rich nuclear receptor coactivator 2)
- RALYL (RALY RNA binding protein-like)
- RHBDF1 (rhomboid 5 homolog 1)
- SCRN3 (secernin 3)
- SOCS6 (suppressor of cytokine signaling 6)
- TBC1D16 (TBC1 domain family member 16)
- TEN1 (TEN1 CST complex subunit)
- THL (tyrosine hydroxylase)
- TJP2 (tight junction protein 2)
- TSPAN17 (tetraspanin 17)
- WDR44 (WD repeat domain 44)
- ZXDC (ZXD family zinc finger C)

Transcript models since retired from RefSeq, score 80 or more (59):
XM_015288343, XM_015282610, XM_015293374, XM_420577, XM_015290456, XM_015294610, XM_015282803, XM_015282265, XM_015277689, XM_015282267, XM_015298713, XM_015293379, XM_015280413, XM_015290453, XM_015280412, XM_015300256, XM_015293377, XM_015300252, XM_015289468, XM_015283483, XM_015282141, XM_015289467, XM_015290450, XM_015282797, XM_015280242,
XM_015282800, XM_015290451, XM_004942178, XM_015280246, XM_417224, XM_015282804, XM_015282801, XM_015282802, XM_414944, XM_015287902, XM_015293378, XM_015295605, XM_015293376, XM_015280247, XM_015289465, XM_015290455, XM_015294607, XM_015273682, XM_015277700, XM_015278243, XM_015287468, XM_015280245, XM_015300386, XM_015294874, XM_015282266,
XM_015292274, XM_015290457, XM_015283485, XM_015292409, XM_015277694, XM_015290449, XM_015293375, XM_015292414, XM_015295114
